Disease: primary autosomal recessive microcephaly 5
Species: Rattus norvegicus
Database: Alliance of Genome Resources disease annotations
Description: A primary autosomal recessive microcephaly that has material basis in homozygous or compound heterozygous mutation in the ASPM gene on chromosome 1q31.
Identifier: DOID:0070280
Synonyms: MCPH5
Parent terms: is a autosomal recessive primary microcephaly
Evidence codes: IEA electronic annotation

Associated genes (1):
- Aspm (assembly factor for spindle microtubules): implicated via orthology, IEA based on ASPM (Hsa), asp (Dme); IEA based on ASPM (Hsa)
